Organism: Danio rerio
Source: FishEnrichr library GO Biological Process 2018
Set type: genes annotated to a Gene Ontology biological process

Genes (24):
- vamp7 (vesicle associated membrane protein 7)
- cacng3a (calcium voltage-gated channel auxiliary subunit gamma 3a)
- zgc:100918 (zgc:100918)
- fhip1b (FHF complex subunit HOOK interacting protein 1B)
- cacng7b (calcium voltage-gated channel auxiliary subunit gamma 7b)
- cacng8a (calcium voltage-gated channel auxiliary subunit gamma 8a)
- clec16a (C-type lectin domain containing 16A)
- aktip (akt interacting protein)
- rab7b (RAB7b, member RAS oncogene family)
- hook1 (hook microtubule tethering protein 1)
- cacng2b (calcium voltage-gated channel auxiliary subunit gamma 2b)
- cacng8b (calcium voltage-gated channel auxiliary subunit gamma 8b)
- cacng3b (calcium voltage-gated channel auxiliary subunit gamma 3b)
- ap3d1 (adaptor related protein complex 3 subunit delta 1)
- cacng4a (calcium voltage-gated channel auxiliary subunit gamma 4a)
- rab7a (RAB7a, member RAS oncogene family)
- cacng5b (calcium voltage-gated channel auxiliary subunit gamma 5b)
- cacng7a (calcium voltage-gated channel auxiliary subunit gamma 7a)
- cacng5a (calcium voltage-gated channel auxiliary subunit gamma 5a)
- si:dkey-13a21
- cacng4b (calcium voltage-gated channel auxiliary subunit gamma 4b)
- vcp (valosin containing protein)
- vps18 (VPS18 core subunit of CORVET and HOPS complexes)
- cacng2a (calcium voltage-gated channel auxiliary subunit gamma 2a)

Gene list: endosome to lysosome transport (GO:0008333)
